Organism: Homo sapiens
Source: ChEA3, Enrichr query co-occurrence library
Content: the 300 genes that most often appear with the factor in gene lists submitted for enrichment analysis

Co-occurring genes (299):
TINAGL1, PTP4A3, AURKB, MSX2, MAFB, DLX2, KLF4, CCN2, ID3, GATA3, FGFR3, EGR1, BHLHE40, SOX9, NCOA3, FOS, ID1, IGFBP5, COL1A1, DLX4, GATA2, CPA4, IGFBP3, LOXL2, HOXC13,
DLX5, FGFR1, PRDM1, ID2, GJB2, CEBPA, FZD9, BMP2, CXCL10, EGR2, TFAP2A, FOXA1, OSER1, PLPPR3, EDN1, DLEC1, FOXQ1, WNT4, TGFBI, FOXC1, MLF2, PXDN, UNC5B, EPAS1, DKK1,
MRTFA, TNC, TXNIP, CDKN1A, CELSR1, NGFR, ATF3, DHRS3, PITX1, WNT7B, CRABP2, IRX3, TIMP3, EPHB3, CYP26B1, ELF3, CAMK2N1, HOOK2, CYP1B1, SERPINE1, CCN1, THBS1, BMP4, PKP1, KRT19,
COL2A1, LEF1, FOSB, DDIT4, CXXC1, SLC6A2, SMAD6, SGK1, MYC, ALDH1A3, GADD45B, ADM, EGLN3, EGR3, IGF2, BAMBI, GDF15, BMP7, ASIC2, TBX2, SLC7A8, NPPC, EGFR, CXCL14, TFAP2C,
ID4, MMP9, MELTF, MSX1, TBX3, DSP, WNT11, GPRC5A, BTG2, CCND1, GATA6, CADM1, NPTX1, CITED2, SPOCK1, SERPINB8, COL5A1, PTGS2, DUSP4, BCL11A, VDR, EFNA5, BCL6, SMIM29, PPARG,
RUNX1, DUSP12, GATD3, DDR2, LMX1B, IRX5, HAND1, NOG, GPRC5C, CLDN4, SERPINE2, HIC1, PGF, IGFBP2, CSTB, FST, OVOL1, DLX1, NUPR1, NTRK2, PPL, LYPD6B, SP6, TNFRSF19, LGALS12,
KRT8, PCDH1, LHX2, NR4A2, ATOH8, NR2F2, HEY1, CDKN1C, SPHK1, DUSP5, KAZALD1, REXO2, EFNB2, NPNT, BMF, CRISPLD2, SIX1, KRT7, JUN, SOAT2, SLC40A1, PAX6, SFRP2, S100A4, CNTN1,
LPAR1, ADAM12, HTRA1, SNAI2, CXCR4, GADD45G, POLR2D, H19, NPRL3, FOSL1, INHBB, CASZ1, CDH15, TWIST1, IGFBP4, DUSP2, PITX2, CACNA1A, C1QTNF1, FBXO32, ADAMTS1, NES, FOXC2, APCDD1, EFNA2,
ANO1, ENC1, KRT18, SOCS3, NGEF, WNT6, WNT3, GPNMB, FOSL2, CDX2, CRYAB, SLURP1, AHNAK, PTGES, WNT5A, GBX2, CA2, SOX2, VSIG2, HOOK1, FBN2, ZBTB7C, ADRB2, ARL4C, ACKR3,
LRP4, COL12A1, FADS1, COBL, JUP, TGM2, GRHL3, HPGD, HHAT, SLC7A11, PCDH7, TACSTD2, EMP1, NR4A1, OLFML2A, AQP3, PDGFRA, LYPD3, MEIS1, HOXC6, JUNB, ARID3A, CRLF1, FOXD1, HR,
KLF5, SNAI1, COL13A1, SOX4, ALPL, DUSP6, KRT16, KRT14, NFATC2, PDK4, NFATC1, WIF1, METRNL, HAS2, VLDLR, HSPB1, FGFR2, SEMA3F, TPM1, GRB7, LGALSL, SLC2A1, PLXNA2, MECOM, ESPN,
BARX2, TNFAIP2, LOX, TENT5B, POU3F1, GJA1, STC2, BCL11B, KCNMA1, ACTA2, PRSS35, MYB, MAF, EOMES, RTN4RL1, GLI2, CCND2, HSPA2, DLK1, PRRX2, KRT80, TSPAN18, MGLL, COMP

Transcription factor: DLX3 (distal-less homeobox 3)
